# GO0006686 sphingomyelin biosynthetic process

Organism: Mus musculus
Source: miEAA, miRWalk GO mature

microRNAs (3):
mmu-miR-124-3p, mmu-miR-15a-5p, mmu-miR-30e-5p
